Organism: Homo sapiens
Source: Alliance of Genome Resources disease annotations
Further genes annotated only to more specific terms: 481
Evidence codes: IAGP association of genotype and phenotype; IEA electronic annotation; IEP expression pattern

Associated genes (6):
- NRAS (NRAS proto-oncogene, GTPase): marker, IEP PMID:3018923
- HMBS (hydroxymethylbilane synthase): marker via orthology, IEA based on Hmbs (Rno)
- HRAS (HRas proto-oncogene, GTPase): implicated via orthology, IEA based on Hras (Rno)
- IL10 (interleukin 10): implicated, IAGP PMID:28763918
- ATP7B (ATPase copper transporting beta): implicated via orthology, IEA based on Atp7b (Rno)
- PDCD10 (programmed cell death 10): marker, IEP PMID:32186778

Disease: liver carcinoma
A liver cancer that has material basis in epithelial cells.
Identifier: DOID:686
Parent terms: is a carcinoma; is a liver cancer
Child terms with annotated genes: hepatocellular carcinoma (485)
